Gene set: prostate gland development (GO:0030850)
Species: Danio rerio
Database: FishEnrichr library GO Biological Process GeneRIF Predicted zscore
Set type: genes predicted for the term from their co-expression with genes already linked to it

Genes (98):
- aqp8a.1 (aquaporin 8a, tandem duplicate 1)
- asb11 (ankyrin repeat and SOCS box containing 11)
- asz1 (ankyrin repeat, SAM and basic leucine zipper domain containing 1)
- aurka (aurora kinase A)
- avd (avidin)
- bmb (brambleberry)
- bmp10 (bone morphogenetic protein 10)
- btr22 (bloodthirsty-related gene family, member 22)
- caprin2 (caprin family member 2)
- casp9 (caspase 9, apoptosis-related cysteine peptidase)
- ccm2 (CCM2 scaffold protein)
- ccne1 (cyclin E1)
- cdc25b (cell division cycle 25B)
- cdh5 (cadherin 5)
- cdk2 (cyclin dependent kinase 2)
- cdk9 (cyclin dependent kinase 9)
- cdt1 (chromatin licensing and DNA replication factor 1)
- cebp1 (CCAAT/enhancer binding protein (C/EBP) 1)
- chd8 (chromodomain helicase DNA binding protein 8)
- cnot8 (CCR4-NOT transcription complex, subunit 8)
- cnp (2',3'-cyclic nucleotide 3' phosphodiesterase)
- ctnnb2 (catenin, beta 2)
- cxcr4b (C-X-C motif chemokine receptor 4b)
- cyp11a1.1 (cytochrome P450 family 11 subfamily A member 1, tandem duplicate 1)
- ddx39ab (DExD-box helicase 39Ab)
- ddx46 (DEAD-box helicase 46)
- desi2 (desumoylating isopeptidase 2)
- dharma (dharma)
- dkc1 (dyskerin pseudouridine synthase 1)
- dtl (denticleless E3 ubiquitin protein ligase adapter)
- dvl2 (dishevelled segment polarity protein 2)
- egfl7 (EGF like domain multiple 7)
- eif4ebp3l (eukaryotic translation initiation factor 4E binding protein 3, like)
- elavl2 (ELAV like RNA binding protein 2)
- elovl7b (ELOVL fatty acid elongase 7b)
- eng (endoglin)
- enpp1 (ectonucleotide pyrophosphatase/phosphodiesterase 1)
- eomesa (eomesodermin homolog a)
- epb41l5 (erythrocyte membrane protein band 4.1 like 5)
- ephb4b (eph receptor B4b)
- flt1 (fms related receptor tyrosine kinase 1)
- foxh1 (forkhead box H1)
- gdf3 (growth differentiation factor 3)
- gdf9 (growth differentiation factor 9)
- gja9b (gap junction protein alpha 9b)
- glrx2 (glutaredoxin 2)
- gtpbp3 (GTP binding protein 3, mitochondrial)
- hcfc1a (host cell factor C1a)
- heg1 (heart development protein with EGF like domains 1)
- irag2 (inositol 1,4,5-triphosphate receptor associated 2)
- irf6 (interferon regulatory factor 6)
- jam2a (junctional adhesion molecule 2a)
- kdr (kinase insert domain receptor (a type III receptor tyrosine kinase))
- kdrl (kinase insert domain receptor like)
- klf2b (KLF transcription factor 2b)
- llgl1 (LLGL scribble cell polarity complex component 1)
- llgl2 (LLGL scribble cell polarity complex component 2)
- lnx2b (ligand of numb-protein X 2b)
- lpar2b (lysophosphatidic acid receptor 2b)
- mcc (MCC regulator of WNT signaling pathway)
- med24 (mediator complex subunit 24)
- metap2b (methionyl aminopeptidase 2b)
- micall2a (mical-like 2a)
- nanog (nanog homeobox)
- ncapd2 (non-SMC condensin I complex, subunit D2)
- ncaph (non-SMC condensin I complex, subunit H)
- nfkb1 (nuclear factor of kappa light polypeptide gene enhancer in B-cells 1)
- nme2b.1 (NME/NM23 nucleoside diphosphate kinase 2b, tandem duplicate 1)
- nolc1 (nucleolar and coiled-body phosphoprotein 1)
- notch1b (notch receptor 1b)
- ofd1 (OFD1 centriole and centriolar satellite protein)
- plk1 (polo-like kinase 1 (Drosophila))
- pou5f3 (POU domain, class 5, transcription factor 3)
- ppfia1 (PTPRF interacting protein alpha 1)
- ppp1r14aa (protein phosphatase 1, regulatory (inhibitor) subunit 14Aa)
- prkn (parkin RBR E3 ubiquitin protein ligase)
- rac1a (Rac family small GTPase 1a)
- rac2 (Rac family small GTPase 2)
- rer1 (retention in endoplasmic reticulum sorting receptor 1)
- rnf207b (ring finger protein 207b)
- ror2 (receptor tyrosine kinase-like orphan receptor 2)
- septin9a (septin 9a)
- smad4a (SMAD family member 4a)
- smad5 (SMAD family member 5)
- snai1a (snail family zinc finger 1a)
- snu13b (SNU13 homolog, small nuclear ribonucleoprotein b (U4/U6.U5))
- sox18 (SRY-box transcription factor 18)
- sppl3 (signal peptide peptidase 3)
- tdgf1 (teratocarcinoma-derived growth factor 1)
- tie1 (tyrosine kinase with immunoglobulin-like and EGF-like domains 1)
- tjp2b (tight junction protein 2b (zona occludens 2))
- tmem88a (transmembrane protein 88 a)
- trpv4 (transient receptor potential cation channel, subfamily V, member 4)
- ttk (ttk protein kinase)
- uhrf1 (ubiquitin-like with PHD and ring finger domains 1)
- unga (uracil DNA glycosylase a)
- vrtn (vertebrae development associated)
- xylt1 (xylosyltransferase I)
